Organism: Homo sapiens
Source: Harmonizome dataset PFOCR Pathway Figure Associations 2024
Set type: pathway
Association: protein-pathway associations extracted from figures in published literature
Measurement: association by literature curation

Genes (21):
- SCD (stearoyl-CoA desaturase)
- SAA1 (serum amyloid A1)
- CLDN1 (claudin 1)
- CETN3 (centrin 3)
- DUSP3 (dual specificity phosphatase 3)
- TXNIP (thioredoxin interacting protein)
- HNF4A (hepatocyte nuclear factor 4 alpha)
- COPB1 (coat protein complex I subunit beta 1)
- IFNGR1 (interferon gamma receptor 1)
- XRCC4 (X-ray repair cross complementing 4)
- CYP4F3 (cytochrome P450 family 4 subfamily F member 3)
- NBEA (neurobeachin)
- PINK1 (PTEN induced kinase 1)
- LPIN1 (lipin 1)
- CITED2 (Cbp/p300 interacting transactivator with ED-rich tail 2)
- CTNNB1 (catenin beta 1)
- S100A9 (S100 calcium binding protein A9)
- SERPINA3 (serpin family A member 3)
- OSMR (oncostatin M receptor)
- RAP1GAP (RAP1 GTPase activating protein)
- GPX2 (glutathione peroxidase 2)

Set: PMC3058926__F5a
Proof of Concept: A review on how network and systems biology approaches aid in the discovery of potent anticancer drug combinations (Pathway Figure Optical Character Recognition, )
Study: PMC3058926
Link: https://pfocr.wikipathways.org/figures/PMC3058926__F5a.html
